FRT2
Saccharomyces cerevisiae, YeastEnrichr library PPI Hubs BioGRID 2018

Set type: interaction partners of the named gene

Genes (59):
YCK2, HEK2, NNK1, SEC61, NAB2, MEK1, SKS1, STE20, YCK1, KSP1, HSC82, KSS1, TYE7, SEC72, SSA2, SWE1, KIN82, FMP32, ATP3, SPC72, KOG1, END3, STB2, SEC62, IME2,
ATG1, NFT1, SSA1, SEC63, WHI3, SEC66, ERP3, NIP100, YKR104W, KAR3, CDC28, EST1, RIM11, MCK1, HRK1, PUF3, CMI7, ISW1, FRT1, CLA4, SRS2, IRE1, KIN3, HDA2, STB6,
SMC5, RAD53, ADY3, DYN1, NDL1, MDV1, CMK1, MUM2, PRK1
